# Malan syndrome

Organism: Xenopus laevis
Source: Alliance of Genome Resources disease annotations
Evidence codes: IEA electronic annotation

A bone development disease that is characterized by overgrowth, advanced bone age, macrocephaly, and dysmorphic facial features and that has material basis in heterozygous mutation in the NFIX gene on chromosome 19p13.13.

Associated genes (2):
- nfix.L (nuclear factor I X): implicated via orthology, IEA based on NFIX (Hsa)
- nfix.S (nuclear factor I X): implicated via orthology, IEA based on NFIX (Hsa)

Identifier: DOID:0112102
Synonyms: Malan overgrowth syndrome; MALNS; SOTOS2; Sotos syndrome 2
Parent terms: is a autosomal dominant disease; is a bone development disease
